Pathway: Pyruvate Dehydrogenase Deficiency (E3)
Species: Mus musculus
Database: SMPDB, Enrichment Map gene sets
Identifier: SMP0000550
Note: members projected from human orthologs

Genes (21):
Aco2, Cs, Dhtkd1, Dlat, Dld, Dlst, Fh1, Idh3a, Idh3b, Idh3g, Mdh1, Mpc1, Pcx, Pdha1, Pdhb, Sdha, Sdhb, Sdhc, Sdhd, Suclg1, Suclg2
